# keratinocyte activation

Organism: Homo sapiens
Source: Gene Ontology annotations
Aspect: biological process
Evidence codes: IDA direct assay; IEA electronic annotation; IMP mutant phenotype

A change in the morphology or behavior of a keratinocyte resulting from exposure to an activating factor such as a cellular or soluble ligand. Upon activation, keratinocytes become migratory and hyperproliferative, and produce growth factors and cytokines.

Genes annotated directly (3):
- CRNN (cornulin): involved in, IMP PMID:30009832
- KRT2 (keratin 2): involved in, IDA PMID:12598329
- NFKBIZ (NFKB inhibitor zeta): involved in, IEA

Identifier: GO:0032980
Parent terms: is a cell activation
